TFCP2 (transcription factor CP2)
Homo sapiens, ChIP-Atlas target genes

Method: ChIP-seq peaks within 1 kb of the transcription start site, averaged over public experiments; at most 1,000 genes are listed

Genes ranked by mean peak score (1000):
UNK, GPCPD1, XPO1, PPDPF, ODC1, NADK2, OGA, ARRDC3, EMD, DLGAP4, DIXDC1, ZNF442, USP22, GUK1, ZNF627, CCNG2, HMGN1, PTP4A1, HMGN2, XPO6, WRAP53, H2BC15, H2AC15, ZNF441, RPS12,
DMTF1, PHYH, VAMP2, CSTF3, CHCHD5, TATDN3, NSL1, TRAPPC10, KMT2E, CORO6, LZTR1, WSB1, DCXR, POLR2H, SLC25A28, CAPZB, ZNF564, SLC43A2, RHEB, CAPN5, SLC29A1, SDSL, KCNH1, HMGB2, CCDC91,
PLK1, TMEM9, SLC16A9, ZNF212, ZNF700, HMGN4, HSF1, BOP1, ZNF138, DNAJB2, ELF2, LSM10, STK16, GLB1L, NDFIP1, MEF2A, ICA1, ANO10, ABHD5, CLN6, SH3TC1, GZF1, GDPGP1, CIB1, DYRK4,
TMEM183A, ZNF44, TRPM4, SLC6A8, PNCK, NUDT16, VRK2, MBD6, PREPL, CAMKMT, IQCN, NDUFB2, LRFN4, BCL7B, TPM1, RNF14, CLCN3, FNDC3B, TUFT1, HSPA4L, PMS2, AIMP2, ZNF202, MKRN2, YARS1,
S100PBP, ZNF254, ZNF433, SLC16A6, ARSG, SLC25A33, TRAPPC11, RWDD4, PPIL3, NIF3L1, RAD54L2, RALBP1, MYO6, SHOC2, BBIP1, SLC3A2, LSM14A, H4C5, PLCG1, SNF8, DDB2, ZNF274, MAGED2, GDF15, TP53I3,
FNBP4, C5orf34, PRDX6, AZIN1, ZNF101, PLEKHF2, MAPK1IP1L, ZSCAN18, DPY19L3, MGAT1, CDC20, PTEN, KLLN, CENPBD1P, POLA2, SPC24, PPIL4, MAD2L2, ZNF513, TFEB, LRRC8D, WDR74, FMR1, STAT3, DYNLT2B,
NAMPT, GNPTAB, ZNF57, HNRNPDL, ENOPH1, TTC17, UBE2J1, CMTM4, DCAF4, DUSP15, ITGA2B, RNF139, ATAD3B, TLCD1, STK38, NDUFAF3, DALRD3, CBFB, ERV3-1-ZNF117, ERV3-1, CFAP221, VPS45, TAB3, ZFYVE16, CCPG1,
PIERCE2, DNAJB4, ZBTB37, ASH1L, TRIM56, PROCA1, URGCP, UBE2D4, SLC41A3, NUDCD2, HMMR, ATG10, ZNF680, MED25, ADARB1, ZNF791, ZNF490, OPLAH, C1orf53, MAP3K6, RBPJ, HNRNPH1, KIFC1, FSD1L, ZNF20,
LATS1, VPS54, UNC5B, DDAH2, ZNF682, OTUD4, MAPT, ECI1, PSMB2, PEX12, MORC3, ABCC5, KSR1, ZNF100, PCNA, CDS2, C1orf74, ALG6, TNKS2, ZNF565, ZNF146, ACSL3, LPAR5, UBE2H, PHACTR2,
ZNF443, CREB3L2, CLBA1, OSER1, KHK, DYRK1A, MYCL, ACVR1, PDE4A, NME1-NME2, NME1, GATAD2A, HSPE1-MOB4, HSPE1, HSPD1, CTCFL, PCLO, ZNF428, DESI2, RAB36, CYBRD1, ARHGAP5, PCCA, YTHDF3, TIGD1,
EIF4E2, TMEM37, TPD52L1, NUDT7, UNC119, PURB, MOV10, RUSC1, ATP13A1, DIP2B, UPP1, TPST1, WRNIP1, RBM7, GJC2, C11orf71, TRAF4, CTSL, ZNF74, CCDC12, SPPL2A, ZNF726, EHMT1, FBXO4, E2F1,
CREBZF, RIOX1, ZNF140, ZNF788P, TMEM141, TRIM65, TEF, CAPG, SF3A2, PLEKHJ1, UBE2S, POLR2J3, CLSPN, BABAM1, EIF1AX, SLC44A1, SLC67A1, PLCD1, LYST, ZC3H3, ANKRD54, RPL23, PPA2, DHX36, RRS1,
MKRN3, CAD, MANSC4, KLHL42, ICMT, HEMK2, NR2F2, INAFM1, SIRT4, POMZP3, LETM2, PPME1, C2CD3, RPS6KA4, MRPL40, HIRA, WASF2, RMI1, HNRNPK, YPEL2, FMNL3, FAM168B, EZH2, SRM, HCCS,
SLC60A2, FAM241B, DNAJA2, ATP1A1, IQUB, ATP6V1H, DMXL1, TIGD4, ARFIP1, ZNF587, NFKBIE, ATP6V0E2, AIM2, SAFB2, SAFB, PDF, LUC7L2, FMC1-LUC7L2, FMC1, SESN1, CEP57L1, SENP1, PFKM, G3BP2, CDKN2D,
ZNF746, SGTA, YJU2B, NGFR, B3GALT4, SLC38A8, MAEL, PSMC5, FTSJ3, BCAS3, UBE3C, IFT70A, ECT2, IPO13, SERTAD2, ARF5, DR1, STRIP1, UBE2D3, CISD2, SLTM, TPBGL, RAB11A, SMAP1, C12orf57,
PPIL2, VPS26A, LDAF1, NHLRC4, DNAH3, RABGAP1L, MAP3K4, SLC2A4RG, SCRIB, PRKAG1, DYNC1I2, TMEM63A, RAB32, MTMR12, BAMBI, PTPN9, UBA2, SMC1A, RIBC1, ZBTB18, SEPHS1, DHTKD1, TMEM120B, GP1BB, ZSCAN31,
RGS3, CBY2, SPRR2D, CPNE7, NBPF1, FDFT1, MEX3A, LMNA, FKBP5, KCNH2, RAP1GDS1, GPRC5C, CDC7, SAPCD2, PARP4, SPATA1, GNG5, RIPK2, DCAKD, CRKL, BBS12, ATL3, MTX2, ATP5F1E, ZNF391,
UBE3B, TMEM169, PECR, HNRNPLL, SMPD2, PPIL6, CEP83, CARNMT1, GSN, DNMT1, CPT2, NAA50, HBS1L, ATP6V1A, NUP50, LRRC71, VDAC1, STK4, BCL2L11, SOCS1, METTL23, JMJD6, RNF8, SNX3, SUCLG2,
SEPTIN1, ZNF623, RRAGD, DYNLL1, WRN, UBA7, SHOC1, SDF2L1, MAN1C1, B3GLCT, TOP3B, TAF3, NIBAN1, AHCY, TSKU, ZFP36L2, DCT, ALDH1B1, ZNF736, ERCC6L2, SPATA9, RHOBTB3, PDK1, TMEM65, LENG8,
ZNF81, S1PR2, GLYCTK, ELMO2, INTS13, FGFR1OP2, CUL7, AVIL, ZNF70, WDR1, DDX50, SMAD5, SLC25A1, CABIN1, ADPGK, VPS33A, SPG21, SOS1, ZSCAN25, PFDN1, CCT5, ATPSCKMT, SREK1, AFG2B, GATM,
SUN2, HSF4, POLDIP3, OTUD3, HROB, CD320, TMEM191B, RTL10, GNB1L, AKIRIN1, ZNF528, WDR12, NFU1, MRPL39, CARF, ATP6V0B, ACVR1B, SNAP29, RFESD, PI4KA, EPB41L5, AK3, MARCHF7, SNX24, WASHC2C,
TMEM217, TBC1D22B, PYGO2, LOC101928120, IQCH, AAGAB, ZMIZ1, STK32A, NRL, MED15, IDH2, FYCO1, DCAF11, TBC1D31, MAPK1, SLC29A2, PLSCR2, NUP214, AP3M1, ADK, KRABD2, BCAP29, RIMBP3C, RIMBP3B, IBA57,
LRCH4, FBXO24, ZNF653, HIGD1A, BIN3, NSD2, UCP2, CTCF, CARMIL3, UBTF, MTRNR2L2, STAT1, ESYT2, GTF2H4, THOC3, ATAD2B, ZNF738, P2RX6, ZNF626, RPL39L, ST7L, CAPZA1, ABHD14B, ABHD14A-ACY1, ABHD14A,
SCAND1, NR1H3, CLDN23, AP2S1, ACP2, GPR107, DNM1, CIZ1, METTL25B, ISG20L2, DGCR8, ID3, CCNL1, ZNF584, SNIP1, APLNR, THAP7, PAQR7, HIC2, WDR4, VPS29, SLC9A2, RAD9B, NCOA4, CEMP1,
ZER1, TMEM170A, RRP1, RHBDF1, GATD3B, GATD3, MPPE1, ZNF487, TSLIG1, RBBP4, H1-2, MED24, PUM1, DNAJC10, RRN3, DROSHA, C5orf22, ZNF239, STX18, CDR2L, MMADHC, NUP62CL, DNAAF6, CDC42EP1, BRIX1,
RAD23A, PTPN18, P4HB, TCP11L1, MEAK7, OCEL1, NANP, H2BC11, H2AC11, MACROH2A1, DNAH14, GMEB1, SUMF2, DHX40, SPINK4, PNRC2, TFCP2, ROBO3, PRAME, HIBADH, ORC5, FSIP2, IKBIP, APAF1, TMEM191C,
SEPTIN9, WDR20, HSP90AA1, DLL4, TUT4, PAIP1, ITM2C, IFT70B, SRSF5, PMPCB, UBE2L3, MCF2L2, CENPS-CORT, CENPS, GLI4, ZNG1E, RNF31, PSME2, MIER1, DNAI4, C8orf88, GGH, TMEM51, RBMXL1, KYAT3,
GLUL, SNAP47, NAGLU, LRWD1, JMJD4, HP1BP3, ALKBH4, SLC16A13, NFE2L1, NDUFAF6, FRG1, ZNF107, FEM1C, PKN3, FAM76A, ZNF440, CDC42EP2, SELENOW, LRRC8B, FAAP24, DYNC2I2, CEP89, XPNPEP3, ST13, CBLL1,
TARS3, ADNP, MATCAP2, BBS2, ANLN, PHTF1, PHLPP1, ELOB, CAPRIN2, G3BP1, BAG6, RAI14, ZFYVE27, TMEM14A, ZNF593, SKAP2, CD164, C1orf232, MDM2, KDM7A, BIRC6, AKAP1, RIMBP3, CCDC124, STAM2,
AGO3, RSRP1, NUDCD3, DOLPP1, PEDS1-UBE2V1, PEDS1, DNAJB14, CRYZL2P-SEC16B, ZNG1F, ZNG1C, DNAJC3, XPA, SUV39H2, PSEN2, MSH4, HLCS, ARHGAP35, LNPK, UBA5, NFE2L2, CZIB, ANKRD13C, ACAD11, LYL1, IMPACT,
ZNF425, ZNF398, DYNLT2, ERMARD, UFD1, SEPHS2, CDC45, SDHAF1, HES6, C22orf39, DOCK8, UBE2E3, NOTCH2NLA, MESP2, F2RL3, MAP7, ZNF708, UBAP2L, TRAF2, LTAP1, SETD5, SYP, HSD11B1, BSG, TRMO,
LIMS1, CCDC146, TOP1MT, ANKRD13A, TRAPPC8, TIPRL, PHACTR4, MPND, LRP12, C5orf24, AUH, LRRC61, ACTR3C, THADA, PRKRA, PJVK, MR1, ARHGEF1, AACS, DNAJC1, RMDN2, TLK2, PFDN2, NIT1, NELFA,
METTL8, H4C2, DCAF17, TRNT1, GAGE2C, GAGE2B, GAGE2A, DGCR6L, PALM, SEC24C, PSMG1, GMPPB, ZNF444, RSPH3, MKLN1, AKAP7, SLC35A2, E2F6, UQCRFS1, PAXIP1, NDUFAB1, AP3B1, SUMO3, GMCL1, TAS1R1,
NOL9, TIMELESS, SLC35E2A, SYCE2, VDAC3, KANSL1, MRPS5, ERRFI1, CDC5L, AIFM1, FUCA2, PDCD6IP, ECHDC3, BCR, ZNF384, TRUB2, IDS, HIPK3, COQ4, SET, IMMT, DOCK6, MFSD6, H4C3, STAT6,
TRIM24, DOCK7, BNIP3, SYT7, POU2F1, RNF138, POR, HHIPL1, CRYBG3, CCDC85C, ZNF273, ZBTB45, WIPI1, TSPOAP1, PPP2R1A, PPP1R8, DEF6, AMER1, TSPAN4, SIAH2, RYBP, POLR2L, NCLN, MACROD1, FEM1A,
RALGDS, PCBD2, ATP11B, ZBTB35, TMEM68, TMEM175, TGS1, ROGDI, RNF44, GAK, SCAMP3, FAF1, DDIT4, BRWD1, TFPT, PRPF31, IMP3, YWHAZ, TMEM50A, TMEM102, RNF220, RINT1, PPP1CA, HPRT1, C1orf54,
BICD1, TBL3, RBM42, AGPS, SLC35E2B, PEX3, NUCB2, GPHN, CLTB, ADAT2, ZNF446, RIN3, NPAS4, ITGB1, ISCU, FOXJ3, ERI3, AMMECR1L, RCCD1, ENOSF1, PRKRIP1, ZC3H18, OST4, MTURN, GAN,
CRTAP, B3GAT3, ACCS, ZNF397, MAST2, HGH1, CLPX, ATP5MG, ZNF200, TMEM168, RNF187, MAPKAPK5, KLHL36, FBXO22, SUOX, SKI, ANKRD36C, TSGA10, SPECC1, FAM185A, C2orf15, SNX14, SGK1, MYORG, MCM6,
FEM1B, PDCL3, IKZF1, H4C8, PACS2, NOL7, CLCC1, BRF1, AFF4, RPP25L, RCOR3, PPM1F, PARK7, ASRGL1, ALKBH7, UTP11, SS18L1, PSMA7, PPFIA4, ZNF232, UBE2Q2, TRMT2A, RNF213, RANBP1, LIMS2,
AVPI1, RABGAP1, ZNF91, RAB3IP, CAPN7, BLOC1S2, RPLP2, RAB31, MTRFR, VARS1, TRPM7, C18orf32, AKAP8, NT5DC1, YPEL1, PRMT2, PPP2CB, LMTK2, CCDC24, CAPN2, ALG1, POLD1, MEAF6, DLG1, VARS2
